Gene set: Pathological, developmental or recurrent dislocation
Species: Homo sapiens
Database: Enrichr library PheWeb 2019
Set type: genes mapped to variants associated with a trait
Resource: http://pheweb.sph.umich.edu/

Genes (17):
- AC004817.1
- AUNIP (aurora kinase A and ninein interacting protein)
- BAZ1A (bromodomain adjacent to zinc finger domain 1A)
- CELSR1 (cadherin EGF LAG seven-pass G-type receptor 1)
- CFL2 (cofilin 2)
- EXTL1 (exostosin like glycosyltransferase 1)
- FAM110D (family with sequence similarity 110 member D)
- GRM8 (glutamate metabotropic receptor 8)
- MACROD2 (mono-ADP ribosylhydrolase 2)
- PABPC3 (poly(A) binding protein cytoplasmic 3)
- PDZRN4 (PDZ domain containing ring finger 4)
- PTPRG (protein tyrosine phosphatase receptor type G)
- SDC2 (syndecan 2)
- SLITRK1 (SLIT and NTRK like family member 1)
- TENM2 (teneurin transmembrane protein 2)
- TMEM235 (transmembrane protein 235)
- UBE2G1 (ubiquitin conjugating enzyme E2 G1)
